Organism: Homo sapiens
Source: MSigDB 2026.2.Hs, GO biological process

Members (469):
GP6, IL7R, PSMB4, CBLB, IL4I1, APOA1, PRKCA, RUNX1, MIA3, JAG1, PSMB2, VPS33B, RASAL3, SMARCC1, SIRPA, IHH, SWAP70, MDGA1, CYRIB, PBRM1, PLAUR, FUT3, MIRLET7G, FSTL3, SMARCE1,
KAT5, CEACAM6, B2M, MIR31, FXYD5, TJP1, PTPRU, CD24, LGALS9, PSMA3, MIR21, SH2B3, HLA-G, SMARCA2, ADAM19, GPNMB, IL21, NKAP, JAK1, FGL1, MIRLET7E, CCL5, HLA-DMA, ETS1, PPARA,
MAD2L2, SELE, CAV1, IL12RB1, WNT1, CHST2, IL6R, ZMIZ1, CLECL1, PTPN23, DUSP10, PDCD1LG2, DPP4, YTHDF2, FUT9, TWSG1, PLA2G2F, IFNB1, ARG1, RAG2, EPHA3, IL23R, ACTB, IL7, PSMB10,
PRKG1, LYN, CBFB, BRD2, MAPK7, HLA-DQB1, IRAK1, LOXL3, SERPINF2, FYN, PCDH8, BMI1, F11R, BMP6, ADAM8, PKP3, LEP, CD69, FUT4, NLRP3, PRKCZ, MAGI1, ITGB2, PYCARD, HLA-E,
PIK3CD, BTLA, LILRB4, KLHL22, CARD11, CD1D, ITGA4, IL4, TNF, MIR181C, CTNNB1, FERMT3, CELA2A, NOD2, CD46, CD209, PAG1, KLF4, GLI2, MAP3K8, VTCN1, PNP, SMARCC2, IL2RG, SIRPB1,
ZNF703, HLA-DRB4, HLA-A, MIR30B, IL12A, LCK, PODXL, CRTAM, TGFBR2, EPHB3, ELANE, BRD4, NR4A3, HLA-DRB5, IL2, SMARCB1, AKT1, ARID2, CCL21, MUC21, MIR221, CELA2B, PSMA1, ZC3H8, EPO,
TNFSF18, FOXP3, VSIG4, SLC7A1, CCL25, PLA2G5, FGG, CSK, SHH, ARID1A, SMARCD1, IL1A, IL1RN, CCL2, ADTRP, PSMA7, PTPN22, VEGFA, LILRB1, PDPK1, NFKBIZ, NODAL, ZC3H12A, PTPN6, LAX1,
FUT7, TENM3, PTPN2, RIPOR2, CTLA4, NOTCH1, SFN, CCDC88B, CBL, HAS2, CHST4, SMARCD2, CXCL12, CD3E, HLA-DRB1, FOXJ1, BRD7, TIGIT, PRKCD, ZBTB7B, MIR125A, YWHAG, PRKAR1A, MIR222, NCK2,
RNASE10, PLA2G2A, FOXA1, AKNA, SOCS5, FOXO3, SART1, LEF1, CX3CL1, IL6ST, DLG5, PCK1, XCL1, MINK1, GCNT2, PPP3CA, HTN1, AP3B1, SELP, HSPD1, AGER, ASCL2, RAP1GAP, RASGRP1, DENND6A,
TNFSF4, ASS1, ADA, ZAP70, VCAM1, TIPE2, IL12RB2, HLA-DRA, WNK1, SOX13, RUNX3, MIR146A, CDH1, BMP2, GNRH1, NFKBID, CEACAM1, IL18, ANXA1, PSMB1, SMARCD3, HLA-DPB1, ZP3, CD81, PLPP3,
PLA2G2D, ICOS, RARA, TNFSF9, ADAMTS18, NF2, HLA-DPA1, HSPH1, DOCK8, CEBPB, IL2RA, SMARCA4, CD4, HMGB1, CCR2, HLA-DOA, MFSD2B, CELSR2, SOX4, ABCA12, IFNA2, SLAMF1, SPINT2, CR1, DUSP3,
TYK2, AIF1, HLA-DRB3, SPI1, SLC4A2, JAK3, OPA1, CCL28, LGALS9C, PSMA4, CDKN2A, CD160, VAV1, IL23A, CD27, TARM1, HTR2A, TNFRSF13C, ZBTB1, PLG, MAP2K1, NOTCH4, GATA3, SPN, VNN1,
THY1, IRF1, CD86, TMIGD2, GCNT1, LILRB2, CD47, PRKAA1, ALOX5, CDSN, ADGRG1, DAPL1, CCR7, PSMB8, SMAD7, LAG3, CD80, FGA, ZP4, TNFSF14, NCKAP1L, CD9, LAPTM5, KLHL25, IGF1,
IL1B, PRKCQ, MEGF10, IGFBP2, ST3GAL4, METTL3, UFL1, NR5A2, MALT1, NFAT5, TFRC, VSIR, NEXMIF, LRFN3, ZBTB16, CD6, TNFRSF14, GTPBP4, TBX21, ALOX12, IL6, RHOH, NCK1, EBI3, PIEZO1,
SYK, MTOR, PKHD1, CD5, ABL1, SOX12, PSMA6, IL10, MIR27A, CD28, PPM1F, RAG1, ARG2, MYADM, TNFRSF21, PSMB9, IFNL1, XBP1, FLOT2, BMP7, HAVCR2, STAT5A, RGCC, HLA-DMB, SERPINE2,
IL12B, TMEM131L, SIRPG, LGALS3, RC3H2, HLA-DQB2, IGF2, FCHO1, PTPRC, CD300A, MDK, TMX1, BCL6, CTSG, IL36B, CD40LG, CCL19, RHOA, LGALS9B, PTPN11, RC3H1, TGFB1, PSMA2, PIK3R6, MIR92A1,
EP300, SRC, KLRK1, B4GALNT2, HFE, TRPV4, EPCAM, SOCS1, PHF10, HLA-DOB, ZDHHC21, MIR141, TESPA1, GLI3, EFNA5, ICOSLG, EMILIN2, JAK2, EFNB2, TNFSF11, BMP4, ACTL6A, BTN2A2, KLRC4-KLRK1, AMBRA1,
ABL2, MAP2K5, EPHA7, MMRN1, IL15, ACTL6B, PDCD1, ARID1B, SKAP1, PSMA5, GLMN, PKP1, CXCL13, CD70, SDC4, HLA-DQA2, SCRIB, FGB, CD55, AFDN, FADD, HHLA2, CITED2, TRAF6, PTK2,
FOXA2, LGALS1, FBXO38, ANK3, CD44, CD274, GPR65, ADIPOQ, EPHA4, HLA-DQA1, PSMB3, PRNP, YES1, CD276, ILDR2, C1QTNF1, PDPN, RELA, ZDHHC2

Set: GOBP_REGULATION_OF_CELL_CELL_ADHESION
regulation of cell-cell adhesion
Exact source: GO:0022407
